Serositis
Homo sapiens, Human Phenotype Ontology gene annotations

Inflammation in any serous cavity.

Identifier: HP:0045073
Parent terms: is a Increased inflammatory response
Child terms with annotated genes: Pericarditis (42); Peritonitis (48)

Genes with this phenotype in their diseases (31):
- CTLA4 (cytotoxic T-lymphocyte associated protein 4): Systemic lupus erythematosus (ORPHA:536, occasional)
- C4B (complement C4B (Chido/Rodgers blood group)): Systemic lupus erythematosus (ORPHA:536, occasional)
- STAT4 (signal transducer and activator of transcription 4): Systemic lupus erythematosus (ORPHA:536, occasional)
- MECP2 (methyl-CpG binding protein 2): Systemic lupus erythematosus (ORPHA:536, occasional)
- PTPN22 (protein tyrosine phosphatase non-receptor type 22): Systemic lupus erythematosus (ORPHA:536, occasional)
- CR2 (complement C3d receptor 2): Systemic lupus erythematosus (ORPHA:536, occasional)
- TNIP1 (TNFAIP3 interacting protein 1): Systemic lupus erythematosus (ORPHA:536, occasional)
- HLA-DRB1 (major histocompatibility complex, class II, DR beta 1): Systemic lupus erythematosus (ORPHA:536, occasional)
- C4A (complement C4A (Chido/Rodgers blood group)): Systemic lupus erythematosus (ORPHA:536, occasional)
- TNFAIP3 (TNF alpha induced protein 3): Systemic lupus erythematosus (ORPHA:536, occasional)
- FCGR2B (Fc gamma receptor IIb): Systemic lupus erythematosus (ORPHA:536, occasional)
- IRF5 (interferon regulatory factor 5): Systemic lupus erythematosus (ORPHA:536, occasional)
- UBE2L3 (ubiquitin conjugating enzyme E2 L3): Systemic lupus erythematosus (ORPHA:536, occasional)
- IL10 (interleukin 10): Systemic lupus erythematosus (ORPHA:536, occasional)
- JAZF1 (JAZF zinc finger 1): Systemic lupus erythematosus (ORPHA:536, occasional)
- MVK (mevalonate kinase): hyperimmunoglobulinemia D with periodic fever (OMIM:260920, 3/50)
- IGHG1 (immunoglobulin heavy constant gamma 1 (G1m marker)): Systemic lupus erythematosus (ORPHA:536, occasional)
- ETS1 (ETS proto-oncogene 1, transcription factor): Systemic lupus erythematosus (ORPHA:536, occasional)
- PXK (PX domain containing serine/threonine kinase like): Systemic lupus erythematosus (ORPHA:536, occasional)
- PDCD1 (programmed cell death 1): Systemic lupus erythematosus (ORPHA:536, occasional)
- BLK (BLK proto-oncogene, Src family tyrosine kinase): Systemic lupus erythematosus (ORPHA:536, occasional)
- KIAA0319L (KIAA0319 like): Systemic lupus erythematosus (ORPHA:536, occasional)
- DNASE1 (deoxyribonuclease 1): Systemic lupus erythematosus (ORPHA:536, occasional)
- TLR7 (toll like receptor 7): Systemic lupus erythematosus (ORPHA:536, occasional)
- IRAK1 (interleukin 1 receptor associated kinase 1): Systemic lupus erythematosus (ORPHA:536, occasional)
- ITGAM (integrin subunit alpha M): Systemic lupus erythematosus (ORPHA:536, occasional)
- FCGR3B (Fc gamma receptor IIIb): Systemic lupus erythematosus (ORPHA:536, occasional)
- TNFSF4 (TNF superfamily member 4): Systemic lupus erythematosus (ORPHA:536, occasional)
- SPP1 (secreted phosphoprotein 1): Systemic lupus erythematosus (ORPHA:536, occasional)
- BANK1 (B cell scaffold protein with ankyrin repeats 1): Systemic lupus erythematosus (ORPHA:536, occasional)
- TREX1 (three prime repair exonuclease 1): Systemic lupus erythematosus (ORPHA:536, occasional)

Further genes annotated to more specific terms (78):
- TRAF3 (TNF receptor associated factor 3)
- UBAC2 (UBA domain containing 2)
- MEFV (MEFV innate immunity regulator, pyrin)
- TBC1D8B (TBC1 domain family member 8B)
- NUP160 (nucleoporin 160)
- CD2AP (CD2 associated protein)
- PRG4 (proteoglycan 4)
- NOD2 (nucleotide binding oligomerization domain containing 2)
- NUP133 (nucleoporin 133)
- WT1 (WT1 transcription factor)
- ARHGAP24 (Rho GTPase activating protein 24)
- F5 (coagulation factor V)
- MYO1E (myosin IE)
- IL6 (interleukin 6)
- PMM2 (phosphomannomutase 2)
- P4HA2 (prolyl 4-hydroxylase subunit alpha 2)
- FOCAD (focadhesin)
- MAF (MAF bZIP transcription factor)
- EMP2 (epithelial membrane protein 2)
- FCGR2A (Fc gamma receptor IIa)
- ARHGDIA (Rho GDP dissociation inhibitor alpha)
- HLA-DPA1 (major histocompatibility complex, class II, DP alpha 1)
- PAX2 (paired box 2)
- MIF (macrophage migration inhibitory factor)
- NPHS2 (NPHS2 stomatin family member, podocin)
- PLCE1 (phospholipase C epsilon 1)
- RNU7-1 (RNA, U7 small nuclear 1)
- MAGI2 (membrane associated guanylate kinase, WW and PDZ domain containing 2)
- IRF4 (interferon regulatory factor 4)
- COQ8B (coenzyme Q8B)
- ACTN4 (actinin alpha 4)
- ANKFY1 (ankyrin repeat and FYVE domain containing 1)
- TLR4 (toll like receptor 4)
- CALR (calreticulin)
- IL12A-AS1 (IL12A antisense RNA 1)
- NF1 (neurofibromin 1)
- COL4A3 (collagen type IV alpha 3 chain)
- KLRC4 (killer cell lectin like receptor C4)
- LCK (LCK proto-oncogene, Src family tyrosine kinase)
- NUP107 (nucleoporin 107)
- DOCK11 (dedicator of cytokinesis 11)
- KANK2 (KN motif and ankyrin repeat domains 2)
- NCF2 (neutrophil cytosolic factor 2)
- CFB (complement factor B)
- FAS (Fas cell surface death receptor)
- HLA-DPB1 (major histocompatibility complex, class II, DP beta 1)
- NPHS1 (NPHS1 adhesion molecule, nephrin)
- ERAP1 (endoplasmic reticulum aminopeptidase 1)
- CDC45 (cell division cycle 45)
- NUP205 (nucleoporin 205)
- APOL1 (apolipoprotein L1)
- LACC1 (laccase domain multifunctional purine nucleosidase 1)
- BRCA1 (BRCA1 DNA repair associated)
- HBA2 (hemoglobin subunit alpha 2)
- HBA1 (hemoglobin subunit alpha 1)
- NUP93 (nucleoporin 93)
- CRB2 (crumbs cell polarity complex component 2)
- HLA-B (major histocompatibility complex, class I, B)
- TRPC6 (transient receptor potential cation channel subfamily C member 6)
- AVIL (advillin)
- PRTN3 (proteinase 3)
- GAPVD1 (GTPase activating protein and VPS9 domains 1)
- TNFRSF1A (TNF receptor superfamily member 1A)
- PTPRO (protein tyrosine phosphatase receptor type O)
- IL23R (interleukin 23 receptor)
- MYH11 (myosin heavy chain 11)
- NUP85 (nucleoporin 85)
- ANLN (anillin, actin binding protein)
- DAAM2 (dishevelled associated activator of morphogenesis 2)
- LAMA5 (laminin subunit alpha 5)
- NUP37 (nucleoporin 37)
- ELANE (elastase, neutrophil expressed)
- JAK2 (Janus kinase 2)
- CD4 (CD4 molecule)
- INF2 (inverted formin 2)
- IL12A (interleukin 12A)
- IFNGR1 (interferon gamma receptor 1)
- CCR1 (C-C motif chemokine receptor 1)
